GO term: membrane biogenesis
Species: Candida tropicalis MYA-3404
Database: Gene Ontology annotations
Description: A cellular process that results in the biosynthesis of constituent macromolecules, assembly, and arrangement of constituent parts of a membrane.
Identifier: GO:0044091
Parent terms: is a cellular component biogenesis
Child terms with annotated genes: membrane assembly (3)
Aspect: biological process
Evidence codes: IEA electronic annotation

Genes annotated directly (2):
- CTRG_05951 (uncharacterized protein): acts upstream of or within, IEA
- SLP2 (Slp2p): acts upstream of or within, IEA

Further genes annotated to more specific terms (3):
- QDR1 (multidrug transporter)
- QDR2 (Qdr2p)
- QDR3 (Qdr3p)
